Disease: childhood spinal muscular atrophy
Species: Rattus norvegicus
Database: Alliance of Genome Resources disease annotations
Description: A spinal muscular atrophy that is associated with the survival of motor neuron protein in childhood and that has material basis in variation in the SMN gene.
Identifier: DOID:0060160
Synonyms: spinal muscular atrophies of childhood; spinal muscular atrophy 1; spinal muscular atrophy of childhood; survival motor neuron spinal muscular atrophy
Parent terms: is a spinal muscular atrophy; is a Nervous System Heredodegenerative Disorders
Child terms with annotated genes: intermediate spinal muscular atrophy (1); spinal muscular atrophy with progressive myoclonic epilepsy (1); juvenile spinal muscular atrophy (1); Werdnig-Hoffmann disease (2)
Evidence codes: IEA electronic annotation

Associated genes (2):
- Ddx20 (DEAD-box helicase 20): implicated via orthology, IEA based on Gem3 (Dme)
- Smn1 (survival of motor neuron 1, telomeric): implicated via orthology, IEA based on SMN1 (Hsa), SMN2 (Hsa), Smn (Dme)

Further genes annotated to more specific terms (2):
Asah1, Vps54
